negative regulation of stem cell population maintenance
Macaca mulatta, Gene Ontology annotations

Any process that stops, prevents or reduces the frequency, rate or extent of stem cell population maintenance.

Identifier: GO:1902455
Synonyms: down regulation of stem cell maintenance; down-regulation of stem cell maintenance; downregulation of stem cell maintenance
Parent terms: is a negative regulation of developmental process; is a negative regulation of multicellular organismal process; is a regulation of stem cell population maintenance
Regulates: negatively regulates stem cell population maintenance
Aspect: biological process
Evidence codes: IEA electronic annotation

Genes annotated directly (3):
- LOXL2 (lysyl oxidase like 2): involved in, IEA
- WNT9B (Wnt family member 9B): involved in, IEA
- ZNF706 (zinc finger protein 706): involved in, IEA
